Organism: Homo sapiens
Source: Harmonizome dataset COMPARTMENTS Curated Protein Localization Evidence Scores
Set type: cellular component
Association: protein-cellular component associations by integrating evidence from manual literature curation
Measurement: association by literature curation

Genes (72):
RAB38, RAB43, RILP, RAB23, DMBT1, RAB8B, RAB8A, RAB9B, RAB9A, RAB14, RAB20, ANXA3, RAB7A, CORO1A, RAB11A, RAB11B, RAB11FIP1, ANXA11, RAB22A, RAB31, RAB34, TLR7, RAB32, NCF2, NCF1C,
VAMP7, NCF1, LTF, SRGAP2, SRGAP3, STX12, TLR9, FMNL1, ATP6V0E1, SYK, ATP6V0E2, NCF4, ATP6V0A2, CYBA, CYBB, UNC93B1, ITGB5, ATP6V0A1, ATP6V0A4, B2M, ADAM8, TCIRG1, SLC11A1, HLA-C, HLA-E,
ATP6V0B, HLA-B, CD36, HLA-A, ABCA1, ATP6V0D1, ATP6V0D2, HLA-G, HLA-F, ATP6V0C, ITGAV, RAB5A, PLD4, BECN1, PIK3C3, UVRAG, LAMP2, LAMP1, AMBRA1, ATG14, HRG, SLAMF1

Gene set: phagocytic vesicle
A membrane-bounded intracellular vesicle that arises from the ingestion of particulate material by phagocytosis. (Gene Ontology, GO_0045335)
